# PMC3077082__F1

Organism: Homo sapiens
Source: Harmonizome dataset PFOCR Pathway Figure Associations 2023
Set type: pathway

Microbial manipulation of receptor crosstalk in innate immunity (Pathway Figure Optical Character Recognition, )

Genes (7):
TLR8, SYK, TLR9, MARCO, TLR2, CEACAM1, HLA-E

Study: PMC3077082
Link: https://pfocr.wikipathways.org/figures/PMC3077082__F1.html
